amylin receptor complex 2
Sus scrofa, Gene Ontology annotations

A G protein-coupled receptor complex that serves as a receptor for amylin polypeptide (AMY) and consists of a calcitonin receptor (CTR/CALCR) and a receptor activity-modifying protein (RAMP) 2. Amylin receptor complex 2 (AMY2) also serves as a receptor for adrenomedullin (AM/ADM).

Identifier: GO:0150057
Synonyms: AMY2 complex
Parent terms: is a amylin receptor complex
Aspect: cellular component
Evidence codes: IEA electronic annotation

Genes annotated directly (1):
- CALCR (calcitonin receptor): part of, IEA
